# membranous glomerulonephritis

Organism: Rattus norvegicus
Source: Alliance of Genome Resources disease annotations
Evidence codes: IDA direct assay; IEA electronic annotation; IEP expression pattern; IMP mutant phenotype

A type of glomerulonephritis that is characterized by the accumulation of immune deposits (COMPLEMENT MEMBRANE ATTACK COMPLEX) on the outer aspect of the GLOMERULAR BASEMENT MEMBRANE. It progresses from subepithelial dense deposits, to basement membrane reaction and eventual thickening of the basement membrane.

Associated genes (26):
- A2m (alpha-2-macroglobulin): marker, IEP PMID:9453001
- Abca1 (ATP binding cassette subfamily A member 1): marker, IEP PMID:12507911
- C3 (complement C3): implicated, IDA PMID:10729746
- C7 (complement C7): marker, IEP PMID:6241952
- Cd40 (CD40 molecule): implicated, IMP PMID:23223173
- Cdkn1b (cyclin-dependent kinase inhibitor 1B): marker, IEP PMID:24583340
- Cfb (complement factor B): implicated via orthology, IEA based on CFB (Hsa)
- Cfh (complement factor H): marker, IEP PMID:12911541
- Il1b (interleukin 1 beta): implicated, IDA PMID:20588061
- Lrp2 (LDL receptor related protein 2): marker, IEP PMID:10919857
- Lrpap1 (LDL receptor related protein associated protein 1): marker, IEP PMID:7778686 | implicated, IDA PMID:7723231
- Map3k5 (mitogen-activated protein kinase kinase kinase 5): marker, IEP PMID:18178252
- Mme (membrane metallo-endopeptidase): implicated via orthology, IEA based on MME (Hsa)
- Mmp9 (matrix metallopeptidase 9): marker, IEP PMID:8613533
- Nphs1 (NPHS1 adhesion molecule, nephrin): marker, IEP PMID:15882266
- Nphs2 (NPHS2 stomatin family member, podocin): implicated, IDA PMID:15882266
- Npnt (nephronectin): implicated via orthology, IEA based on npnta (Dre)
- Nqo1 (NAD(P)H quinone dehydrogenase 1): implicated, IDA PMID:28711658
- Ptger3 (prostaglandin E receptor 3): marker, IEP PMID:14636300
- Ptpru (protein tyrosine phosphatase, receptor type, U): marker, IEP PMID:17457373
- Rhoa (ras homolog family member A): implicated, IMP PMID:17376765
- RT1-Ba (RT1 class II, locus Ba): implicated via orthology, IEA based on HLA-DQA1 (Hsa)
- Shh (sonic hedgehog signaling molecule): marker via orthology, IEA based on SHH (Hsa)
- Sparc (secreted protein acidic and cysteine rich): marker, IEP PMID:8943481
- Tbxas1 (thromboxane A synthase 1): implicated, IDA PMID:8982653
- Tf (transferrin): marker via orthology, IEA based on TF (Hsa)

Identifier: DOID:10976
Synonyms: congenital membranous nephropathy due to fetomaternal anti-neutral endopeptidase alloimmunization; Extramembranous Glomerulopathy; Heymann Nephritis; idiopathic membranous glomerulonephritides; Idiopathic Membranous Glomerulonephritis; Idiopathic Membranous Nephropathy
Parent terms: is a glomerulonephritis; is a autoimmune disease
